Organism: Canis lupus familiaris
Source: Gene Ontology annotations
Aspect: molecular function
Evidence codes: IEA electronic annotation

Genes annotated directly (1):
- ADK: enables, IEA

GO term: adenosine kinase activity
Catalysis of the reaction: ATP + adenosine = ADP + AMP.
Identifier: GO:0004001
Synonyms: adenosine 5-phosphotransferase activity
Parent terms: is a nucleoside kinase activity
